female breast carcinoma
Rattus norvegicus, Rat Genome Database disease ontology annotations

A breast carcinoma that is manifested in the female breast.

Identifier: DOID:7843
Synonyms: carcinoma of female breast; mammary carcinoma of female breast
Parent terms: is a female breast cancer; is a breast carcinoma
Evidence codes: ISO sequence orthology

Genes annotated directly (1):
- Fgfr2 (fibroblast growth factor receptor 2): treatment, ISO PMID:31255687
